# ZNF280A (zinc finger protein 280A)

Organism: Homo sapiens
Source: ChEA3, GTEx co-expression library
Content: the 300 genes whose expression follows the factor's most closely across GTEx samples

Co-expressed genes (300):
AKR1B1, STAR, KCNK3, LINC01807, CYP21A2, CYB5B, AS3MT, LONP1, FDXR, HSD3B2, CYP17A1, SOAT1, MGARP, CYP11A1, ABCB1, MAP3K15, ZNF275, RDX, C2CD2, LINC01502, SLC16A9, FDX1, GALM, CLRN1, ADGRV1,
LINC00887, GNS, AADAC, KCNJ5, NR0B1, DHCR24, SCARB1, CYB561A3, ASB4, ALAS1, C1QTNF1-AS1, KLHL4, BABAM2, GSTA4, CTSA, AMHR2, CYP11B1, EPHX1, MC2R, GASK1B, RMDN2, RARRES2, SREBF1, SLC47A1, PYY2,
MAP3K5, CTNNAL1, CREBL2, GSTA3, DDB1, LINC02691, ABCF3, TBX3, KCNN2, PLBD2, NR5A1, AOX1, MRAP, TMEM138, SLC40A1, IDH1, RGN, CYP17A1-AS1, LINC01778, ELP1, PEX3, ZBED10P, ATR, KCNQ1, PAPSS2,
SLC8B1, LINC02363, TM7SF2, SNTB1, CYP21A1P, CIMIP2B, SLC23A2, PORCN, TMEM209, TBC1D8B, NCBP2L, GNPTG, C8orf33, SLC35F5, MRPL49, PPIAP46, MCOLN3, RBBP7, MCFD2, PPIF, WHRN, TRIM24, HS2ST1, AQP11, ALAD,
QPCT, HDHD3, IREB2, TRUB1, SCAP, ABCC3, HSPA9, PRDX3, FBXO9, CELA1, GSTA1, UROD, ZSWIM5, DLK1, AKAP7, MCF2, CILK1, MTRNR2L5, HSPD1, MINAR1, CCN3, PEBP1, ABCA1, KCNK2, TXN2,
TBC1D4, TMEM150C, SEMA6A, DNAI3, MPV17, LINC02476, KCTD3, CERS2, BORCS7, LMBR1, MRPL33, PHACTR2, TSFM, CHCHD2, FADS2, IFITM10, GRPEL1, VEPH1, FAM43B, LINC01814, COX7A2L, FNDC4, CCDC134, KLHDC8B, MINPP1,
H3-7, TPP1, TKFC, INTS9, PDGFD, MORC4, SGSH, POR, ALDH3A2, MOCOS, GSTA5, TXNRD1, ALG14, SPTSSA, C4B, CYP11B2, VAPA, TPD52L1, MLEC, MGST1, BST2, NIT1, KCTD14, LRRC61, MYO7A,
PRLR, NEU1, SNORA59B, ZNF503-AS2, ALKAL2, LRMDA, ACP1, PAQR5, APOE, STAMBPL1, CYP2W1, CLPTM1, SULT2A1, UNG, LDAH, ARHGEF40, SLC16A2, QPRT, TSPAN12, DDR2, COA4, LINC02243, GOLM1, PDSS2, DAB2,
SERINC5, CIAO1, UNC119B, TRAPPC2L, ST8SIA5, SLC37A2, TMEM200A, COBLL1, PARP3, SAT2, HSPE1, PCCB, ACSF2, DUSP16, TAX1BP1, GNPDA1, JADE3, NXPH1, ZNF616, NBPF1, RIMS2, HDAC8, RARS2, KIF16B, LRRN3,
OSBP, HIBADH, GIPC2, NAT9, PEG10, ANKRD52, MISO1, PLEKHA5, HHAT, LINC01483, SLC46A1, ST3GAL5, SMIM14, ERV3-1, HELQ, AUH, KIAA1958, RWDD4, COX19, VAT1, TMEM106B, LY6S-AS1, DCTD, RNLS, ME1,
RAD21-AS1, GRAMD1B, RPP40, MERTK, RBKS, TSPAN17, ETAA1, ARFGAP3, ZMIZ1-AS1, SERPINA5, HIBCH, GMPR2, ARHGAP18, CDH12, VSTM4, RAB9A, PABPC5, AP2M1, ASPH, TUSC3, CTSD, ZNF75D, PARP11, LDLR, NCLN,
GLMP, MEIS1-AS2, KCNG3, GPRC6A, UBE2H, LACTB2, HS6ST1, ZNRF3-AS1, CACNA1D, FERMT1, CAAP1, COX15, CLCN7, RABL3, ING2, PIGF, LRRC58, TRMT112, CD46, ABCD1, NHLRC4, ALDH9A1, LEMD1-AS1, LLPH, RNF128
